Phenotype: muscle cell of mesothoracic dorsal acute muscle 4
Species: Drosophila melanogaster
Database: FlyBase phenotype annotations (phenotypic class, or the anatomical structure affected)
Description: Any muscle cell (FBbt:00005074) that is part of some mesothoracic dorsal acute muscle 4 (FBbt:00058357).
Identifier: FBbt:00000526
Synonyms: muscle cell of mesothoracic dorsal internal oblique muscle 1; T2 DA4 cell; T2 dio1 cell
Parent terms: is a mesothoracic dorsal acute muscle cell; part of mesothoracic dorsal acute muscle 4

Genes whose perturbation gives this phenotype (1):
- kn (knot): kn<col-3> PMID:10068642; kn<col-1> PMID:10068642; kn<col-2> PMID:10068642
